microRNA set: P00046 Oxidative stress response
Species: Homo sapiens
Database: miEAA, miRWalk Pathways mature

microRNAs (107):
hsa-let-7a-5p, hsa-let-7b-5p, hsa-let-7c, hsa-let-7c-5p, hsa-let-7f-5p, hsa-let-7g-5p, hsa-miR-1-3p, hsa-miR-101-3p, hsa-miR-103a-3p, hsa-miR-106b-5p, hsa-miR-10a-5p, hsa-miR-1180-3p, hsa-miR-122-5p, hsa-miR-124-3p, hsa-miR-125a-5p, hsa-miR-125b-5p, hsa-miR-128-3p, hsa-miR-1301-3p, hsa-miR-130b-3p, hsa-miR-132-3p, hsa-miR-135a-5p, hsa-miR-136-5p, hsa-miR-140-3p, hsa-miR-141-3p, hsa-miR-143-3p,
hsa-miR-145-5p, hsa-miR-146a-5p, hsa-miR-146b-5p, hsa-miR-148a-3p, hsa-miR-149-5p, hsa-miR-153-3p, hsa-miR-155-5p, hsa-miR-15a-5p, hsa-miR-15b-5p, hsa-miR-16-5p, hsa-miR-17-5p, hsa-miR-181a-5p, hsa-miR-181b-5p, hsa-miR-181c-5p, hsa-miR-181d-5p, hsa-miR-182-5p, hsa-miR-186-5p, hsa-miR-192-5p, hsa-miR-193b-3p, hsa-miR-195-5p, hsa-miR-196b-5p, hsa-miR-199a-3p, hsa-miR-19b-3p, hsa-miR-200a-3p, hsa-miR-200b-3p,
hsa-miR-200c-3p, hsa-miR-204-5p, hsa-miR-20a-5p, hsa-miR-21-5p, hsa-miR-214-3p, hsa-miR-215-5p, hsa-miR-218-5p, hsa-miR-22-3p, hsa-miR-222-3p, hsa-miR-223-3p, hsa-miR-24-2-5p, hsa-miR-24-3p, hsa-miR-25-3p, hsa-miR-26a-5p, hsa-miR-26b-5p, hsa-miR-27a-3p, hsa-miR-27b-3p, hsa-miR-296-5p, hsa-miR-29a-3p, hsa-miR-29b-3p, hsa-miR-29c-3p, hsa-miR-30a-3p, hsa-miR-30a-5p, hsa-miR-32-5p, hsa-miR-320a-3p,
hsa-miR-320b, hsa-miR-324-3p, hsa-miR-335-5p, hsa-miR-33a-5p, hsa-miR-342-3p, hsa-miR-34a-5p, hsa-miR-34b-3p, hsa-miR-34b-5p, hsa-miR-34c-5p, hsa-miR-361-5p, hsa-miR-365a-3p, hsa-miR-374b-5p, hsa-miR-375-3p, hsa-miR-378a-3p, hsa-miR-421, hsa-miR-423-5p, hsa-miR-429, hsa-miR-449a, hsa-miR-449c-5p, hsa-miR-451a, hsa-miR-615-3p, hsa-miR-630, hsa-miR-7-5p, hsa-miR-744-5p, hsa-miR-760,
hsa-miR-877-3p, hsa-miR-877-5p, hsa-miR-9-5p, hsa-miR-92a-3p, hsa-miR-93-5p, hsa-miR-96-5p, hsa-miR-98-5p
